PMC4147934-1755-8794-7-50-S3.xlsx-gene-set table-MYC- MYC
Homo sapiens, Enrichr library Rummagene transcription factors

Study: PMC4147934
Set type: gene sets mined from supplementary tables of open-access papers
Resource: https://rummagene.com/

Genes (27):
ACP5, ALDH9A1, APP, ARPC4, CDKN1B, CDKN2A, CDKN2B, CEBPA, CSDE1, ERBB2, HMOX1, ID3, ILK, ITGB1, LAMC1, LAMP1, MSN, NDRG1, PDGFB, PTPA, PTPN1, RARA, SERPINE1, SFXN3, TMEM126A,
VHL, ZFP36L1
